GO Molecular Function Annotations 2023
Organism: Homo sapiens
Source: Harmonizome
curated annotations of genes with molecular functions

## taste receptor binding
Interacting selectively and non-covalently with a taste receptor. (Gene Ontology, GO_0031883)
Genes: REEP2

## alpha-(1->6)-fucosyltransferase activity
Catalysis of the transfer of an L-fucosyl group from GDP-beta-L-fucose to an acceptor molecule to form an alpha-(1->6) linkage. (Gene Ontology, GO_0046921)
Genes: FUT8

## phosphoribosylformylglycinamidine cyclo-ligase activity
Catalysis of the reaction: 2-(formamido)-N(1)-(5-phospho-D-ribosyl)acetamidine + ATP = 5-amino-1-(5-phospho-D-ribosyl)imidazole + ADP + 2 H(+) + phosphate. (Gene Ontology, GO_0004641)
Genes: GART

## nitrite reductase activity
Genes: CBS, CYB5B, CYB5R3, MTARC1, MTARC2

## vasopressin receptor activity
Combining with vasopressin to initiate a change in cell activity. (Gene Ontology, GO_0005000)
Genes: AVPR1A, AVPR1B, AVPR2, INPP5K, NLRP6, OXTR

## glutathione disulfide oxidoreductase activity
Catalysis of the reaction: 2 glutathione + electron acceptor = glutathione disulfide + electron donor. (Gene Ontology, GO_0015038)
Genes: GLRX, GLRX2

## inositol hexakisphosphate kinase activity
Catalysis of the reaction: ATP + 1D-myo-inositol 1,2,3,4,5,6-hexakisphosphate = ADP + diphospho-1D-myo-inositol-pentakisphosphate. The isomeric configuration of diphospho-1D-myo-inositol-pentakisphosphate (PP-IP5) is unknown. (Gene Ontology, GO_0000828)
Genes: IP6K1, IP6K2, IP6K3, PPIP5K1, PPIP5K2

## K11-linked polyubiquitin modification-dependent protein binding
Genes: MINDY2

## acetyl-CoA C-acetyltransferase activity
Catalysis of the reaction: 2 acetyl-CoA = CoA + acetoacetyl-CoA. (Gene Ontology, GO_0003985)
Genes: ACAA2, ACAT1, ACAT2, HADHA

## beta-carotene 15,15'-dioxygenase activity
Catalysis of the reaction: beta-carotene + O(2) = 2 retinal. (Gene Ontology, GO_0003834)
Genes: BCO1, BCO2, RPE65

## protoheme IX farnesyltransferase activity
Catalysis of the reaction: protoheme IX + (2E,6E)-farnesyl diphosphate + H2O = heme o + diphosphate. (Gene Ontology, GO_0008495)
Genes: COX10

## apelin receptor activity
Genes: APLNR

## low-affinity IgE receptor activity
Genes: FCER2

## cannabinoid receptor binding
Genes: CNRIP1

## first spliceosomal transesterification activity
Genes: ISY1, RBMX2

## glycerate kinase activity
Catalysis of the reaction: D-glycerate + ATP = 3-phospho-D-glycerate + ADP + 2 H(+). (Gene Ontology, GO_0008887)
Genes: GLYCTK

## sulfinoalanine decarboxylase activity
Catalysis of the reaction: 3-sulfino-L-alanine = hypotaurine + CO2. (Gene Ontology, GO_0004782)
Genes: CSAD

## phosphatidyltransferase activity
Genes: CRLS1

## protein propionyltransferase activity
Genes: EP300

## [heparan sulfate]-glucosamine N-sulfotransferase activity
Catalysis of the reaction: 3'-phosphoadenylyl sulfate + [heparan sulfate]-glucosamine = adenosine 3',5'-bisphosphate + [heparan sulfate]-N-sulfoglucosamine. (Gene Ontology, GO_0015016)
Genes: NDST1, NDST2, NDST3, NDST4

## oligopeptide binding
Interacting selectively and non-covalently with an oligopeptide. (Gene Ontology, GO_1900750)
Genes: FOLH1

## SUMO-specific endopeptidase activity
Genes: SENP1, SENP5, SENP6, SENP7, SUMO1

## 2',3'-cyclic-nucleotide 2'-phosphodiesterase activity
Genes: ADPRM

## ganglioside GM2 binding
Genes: PSAP

## 1-alkenylglycerophosphocholine O-acyltransferase activity
Catalysis of the reaction: 1-alkenylglycerophosphocholine + acyl-CoA = 1-alkenyl-2-acylglycerophosphocholine + CoA. (Gene Ontology, GO_0047159)
Genes: LPCAT1

## interleukin-9 binding
Interacting selectively and non-covalently with interleukin-9. (Gene Ontology, GO_0019983)
Genes: IL9R

## aminomethyltransferase activity
Catalysis of the reaction: (6S)-tetrahydrofolate + S-aminomethyldihydrolipoylprotein = (6R)-5,10-methylenetetrahydrofolate + NH3 + dihydrolipoylprotein. (Gene Ontology, GO_0004047)
Genes: AMT, GCSH

## 2-oxo-4-hydroxy-4-carboxy-5-ureidoimidazoline decarboxylase activity
Genes: URAD

## peptidyl-dipeptidase activity
Catalysis of the release of C-terminal dipeptides from a polypeptide chain. (Gene Ontology, GO_0008241)
Genes: ACE, ACE2

## pH-gated chloride channel activity
Genes: PACC1

